Transcription factor: GATA6 (GATA binding protein 6)
Species: Homo sapiens
Database: ChEA3 tissue library, heart
Content: genes co-expressed with the factor in samples of this tissue

Co-expressed genes (300):
GATA4, MVB12B, RAI1, SPSB4, UNK, RGS12, REPIN1, ZNF362, KCTD15, CDKN1B, TMC6, DZIP1L, DHX30, ADCK5, PEMT, ZNRF3, TRMU, PPP1R26, USP22, NFYC, CRLS1, SCMH1, PTOV1, AAAS, HAND2,
RABL6, CCDC8, FBXO46, MUS81, FHIP1B, RADIL, MIB2, DCAKD, ZBTB48, FBXL14, GNAS, TAF6L, TPM1, DAB2IP, MATCAP1, TMEM201, HEY1, ARHGAP39, TMEM94, GBA2, DCHS1, RHOT2, PYGO2, LRRC14, SMAD6,
BBS1, C1orf159, UBTF, MAGEF1, SRSF2, NAA40, ARHGAP44, BRAT1, INPP5E, TBX5, PBX3, SDK2, CPSF7, MMP15, GTF3C1, MIR1915HG, PGAP3, B4GALNT3, UBE2O, PIGQ, SPPL3, ZC3H3, RBM23, PPP5C, NUP62,
SMARCD3, HDAC6, PATZ1, HNRNPUL1, SRF, KLHDC3, FRAT1, RTKN, DNMT3A, ZSCAN18, CGNL1, RCCD1, CRTC1, MKS1, CCDC97, CTBP1, INTS15, SCRIB, RCSD1, CXXC5, APBB1, ALDH4A1, GPS1, LRCH4, GPSM1,
SEC61A2, NEURL2, VARS2, NECAB3, ERBB2, HCN4, MBD1, UCK1, RNF31, WDR6, NKIRAS2, ACTR1B, ARF1, PACS2, COLGALT2, ERF, SIX5, FNTB, LRRC75B, CABIN1, COQ4, TSPYL3, SPPL2B, MZF1, AMBRA1,
RAB40C, BRF1, HDAC5, SREBF2, EMILIN2, RTL6, PKDCC, ZCCHC14, NR2F6, HIGD2A, AFG2B, TEDC1, PCIF1, LARS2, IGSF3, ADAM11, ZNF592, KLHL22, IRF2BPL, INTS1, NISCH, COL18A1, FAAP100, CITED2, LRRC41,
PRMT7, CENPM, CASZ1, NT5C3B, SNTA1, AJM1, BAG6, FANCE, PYGB, JPH2, CBFA2T2, STRN4, NT5C, TSPOAP1, H2AX, PRKAR1B, RNPS1, ZNF821, PFDN1, PMF1, ZNF467, PIP4K2B, CCAR2, TEAD2, COMMD4,
ZNF853, CAMSAP1, POLL, FBXL12, DTYMK, ZNF276, SIVA1, MYOCD, CHST10, ID3, BAP1, NFRKB, NELFCD, CTDSP1, DYNC2I2, ZNF512B, MEGF8, JUP, DPYSL5, OGG1, RAB11FIP3, PAGR1, TELO2, PIN1, NKX2-5,
EWSR1, KCNH3, RNF207, CRKL, PRRC2A, PCDH7, GALT, GTSE1, TIGD5, MACROH2A2, VPS28, PANK4, KIF26B, TRAPPC9, MMAB, HEY2, PDXP, ANKRD16, RPS5, ZFPM1, CORO6, FIZ1, PHF2, ZNF516, PCED1A,
DNAL4, PPP1R14C, PRDM16, SUGP2, AKAP8L, SMARCA4, ARID1A, NDN, GLI3, CELSR1, CDCA3, KLHDC8B, EXOC7, SHC2, RBM24, POLD2, MED24, EPHB3, TMEM14C, GEMIN4, MBD3, DDAH2, PFKP, ELP6, RBM42,
SOX12, INPPL1, SAMD1, CBX8, RPL18, PIAS4, PHF19, MRPS26, TOP3B, EBF4, UBR7, TJAP1, ABHD17A, NELFA, SSBP4, SH2B1, MAPK8IP3, CTDSP2, SHROOM3, PRICKLE1, FXYD6, TPRN, ZNF496, AHDC1, ECI1,
EIF4H, IRX4, PAXX, ELP5, CYP2T1P, MED12, HACD1, TMEM14B, MCAT, FOXJ2, TSPYL4, POLDIP3, ASTN1, HIC2, FOXP4, GDF11, CHKB, TSPAN9, CTTNBP2, SGTA, TYMS, NUDT16L1, KIF26A, DIDO1, EXTL3
